beta-adrenergic receptor kinase activity
Xenopus tropicalis, Gene Ontology annotations

Catalysis of the reaction: [beta-adrenergic receptor] + ATP = [beta-adrenergic receptor]-phosphate + ADP + H+.

Identifier: GO:0047696
Parent terms: is a protein kinase activity
Aspect: molecular function
Evidence codes: IEA electronic annotation

Genes annotated directly (1):
- grk3 (G protein-coupled receptor kinase 3): enables, IEA
